latent autoimmune diabetes in adults
Homo sapiens, Alliance of Genome Resources disease annotations

A type 1 diabetes mellitus that is characterized by a less intensive autoimmune process, highly variable β-cell destruction, different degrees of insulin resistance and heterogeneous titre and pattern of islet autoantibody, sharing features with both type 1 and type 2 diabetes mellitus.

Identifier: DOID:0080846
Synonyms: diabetes mellitus type 1.5; LADA; LADA, latent autoimmune diabetes in adults; latent autoimmune diabetes of adults; type 1.5 diabetes
Parent terms: is a type 1 diabetes mellitus
Evidence codes: IAGP association of genotype and phenotype

Associated genes (1):
- CTLA4 (cytotoxic T-lymphocyte associated protein 4): implicated, IAGP PMID:12021137
